Organism: Sus scrofa
Source: Gene Ontology annotations
Aspect: molecular function
Evidence codes: IBA biological aspect of ancestor; IEA electronic annotation; ISS sequence or structural similarity

Genes annotated directly (3):
- BECN1 (beclin 1): enables, IBA; IEA
- BECN2 (beclin 2): enables, IBA
- TYRO3 (TYRO3 protein tyrosine kinase): enables, ISS; IEA

Genes annotated directly: enables, IEA (9):
IRS2, INSR, LCK, IRS1, INSRR, CORO1A, IGF1R, DAB2IP, HCST

Further genes annotated to more specific terms (8):
- PIK3AP1 (phosphoinositide-3-kinase adaptor protein 1)
- SACK1A (scaffolding CK1 anchoring protein A)
- FBXL2 (F-box and leucine rich repeat protein 2)
- PTPN13 (protein tyrosine phosphatase non-receptor type 13)
- PIK3R1 (phosphoinositide-3-kinase regulatory subunit 1)
- PIK3R2 (phosphoinositide-3-kinase regulatory subunit 2)
- CD2AP (CD2 associated protein)
- SACK1B (scaffolding CK1 anchoring protein B)

GO term: phosphatidylinositol 3-kinase binding
Binding to a phosphatidylinositol 3-kinase, any enzyme that catalyzes the addition of a phosphate group to an inositol lipid at the 3' position of the inositol ring.
Identifier: GO:0043548
Synonyms: phosphoinositide 3-kinase binding; PI3K binding
Parent terms: is a protein binding
Child terms with annotated genes: phosphatidylinositol 3-kinase regulatory subunit binding (9); phosphatidylinositol 3-kinase catalytic subunit binding (1)
